Organism: Homo sapiens
Source: miEAA, NPInter mature

microRNAs (1):
- hsa-miR-106a-3p

microRNA set: RP11-382A20.6
